Pathway: Regulation of CDC42 activity
Species: Rattus norvegicus
Database: NCI-Nature Pathway Interaction Database, Enrichment Map gene sets
Note: members projected from human orthologs

Genes (26):
Arhgef7, Bcar3, Git1, Dock11, Itsn2, Vav3, Arhgef25, Arhgef6, Spata13, Arhgap17, Farp2, Itsn1, Plcg1, Dnmbp, Racgap1, Nme1, Apc, Dock6, Mcf2l, Arhgef9, Arhgdia, Fgd1, Ngef, Ralbp1, Vav2,
Arhgap1
